ESS1
Homo sapiens, Harmonizome dataset CCLE Cell Line Gene Mutation Profiles

disease: sarcoma-stromal (Cell Line Ontology, CLO_0002954)

Set type: cell line
Association: gene-cell line associations by mutation of gene in cell line
Measurement: gene mutation by hybrid capture sequencing

Genes (193):
NUP153, ILK, TWF1, AKAP12, NSD2, HNF1A, SEMA3B, PTEN, FBXW7, TAOK3, MARK1, TTN, HIF1A, VEGFC, DKK1, TIAM1, GRIN2B, LDLR, MAML3, NAV3, NFATC1, ACACA, ABCA3, CREBBP, SEPTIN9,
MAF, MMP1, FLI1, TRIM37, NF1, PKN2, CACNB2, DRD2, TTBK1, TPR, ATM, FGFR3, ROBO2, ATP11A, TRIO, WNK3, HIPK2, NR1H2, FGFR2, CSMD3, RAPGEF2, MAP4K1, KMT2C, GRK4, CACNA1F,
OBSCN, PHIP, LRP2, PRKDC, AFF3, GUCY2C, CCDC50, TLK1, TCF12, RPTOR, ADAM28, PPARGC1A, TLR7, MECOM, PDCD11, DYRK1A, NFKB2, NUTM1, TP53, LRP1B, TENM1, MCF2, MAP3K1, FAAP20, TLN1,
UNC79, DAXX, MSH3, BCR, RARA, PTPRC, KIT, HIPK3, EPHA4, CTBP2, TFDP1, MAPKAPK3, MIEN1, KLK7, CAMK2A, ITIH6, NEXMIF, PCDH15, EPHB2, MASTL, HEPH, FN1, EPHA5, PLAT, TTBK2,
CREB3L2, RB1, BLM, RBL2, URB2, RASA1, ALPK2, CEP43, TIE1, KDM6A, CNTN6, LRRK2, PIK3CA, ADAM17, CNTRL, EPHA3, LRRC2, TAF1, CLTCL1, CPAMD8, PRKCI, TRPS1, ADGRG4, PIK3C2G, NLRP3,
PGR, PAX3, NPR1, AAK1, IGF1R, TBX18, PRCC, PTK2, CDK11B, FANCB, NCAM1, FANCD2, PRKACB, BMP4, AMER1, PTTG1, CHD1, FANCC, EPHA6, SMG1, MAP3K14, SACS, MYT1, SP140, HSP90AA1,
ROCK1, GRIA3, TESK2, NACA, GCNT2, ARHGEF10, RBM15, NPM1, CNTN1, DNAH8, NEK8, DST, SNX19, RPS6KA3, MUSK, PRKCA, UBR5, NEK1, TOX, HNRNPA2B1, ETV1, LAMA1, CHRNA5, MAPK6, USP6,
CASTOR3P, NOTCH4, PDE4DIP, NEK3, RGL3, TMEM123, AKAP9, ACVR1, EP300, CMC4, STAT5A, RCBTB2, NIPBL, VAV1, PDGFRA, CASP3, STK31, MSMB
